Organism: Mus musculus
Source: MSigDB 2026.2.Mm, Mammalian Phenotype Ontology

Members (45):
- Adgrg6 (adhesion G protein-coupled receptor G6)
- Arid2 (AT-rich interaction domain 2)
- Arid3a (AT-rich interaction domain 3A)
- Atp11a (ATPase, class VI, type 11A)
- Atp2a2 (ATPase, Ca++ transporting, cardiac muscle, slow twitch 2)
- Brd2 (bromodomain containing 2)
- Calcrl (calcitonin receptor-like)
- Calr (calreticulin)
- Chd4 (chromodomain helicase DNA binding protein 4)
- Crebbp (CREB binding protein)
- Egln1 (egl-9 family hypoxia-inducible factor 1)
- Ep300 (E1A binding protein p300)
- Fes (Fes proto-oncogene, tyrosine kinase)
- Fgfr2 (fibroblast growth factor receptor 2)
- Flrt2 (fibronectin leucine rich transmembrane protein 2)
- Foxp1 (forkhead box P1)
- Gata4 (GATA binding protein 4)
- Gja1 (gap junction protein, alpha 1)
- Grk2 (G protein-coupled receptor kinase 2)
- Hexim1 (hexamethylene bis-acetamide inducible 1)
- Hhex (hematopoietically expressed homeobox)
- Hopx (HOP homeobox)
- Jmjd6 (jumonji domain containing 6)
- Map3k7 (mitogen-activated protein kinase kinase kinase 7)
- Mapk11 (mitogen-activated protein kinase 11)
- Med1 (mediator complex subunit 1)
- Mycn (Mycn proto-oncogene, bHLH transcription factor)
- Myl2 (myosin, light polypeptide 2, regulatory, cardiac, slow)
- Ncoa6 (nuclear receptor coactivator 6)
- Nodal (nodal growth differentiation factor)
- Nprl3 (nitrogen permease regulator-like 3)
- Pparg (peroxisome proliferator activated receptor gamma)
- Ptpn11 (protein tyrosine phosphatase, non-receptor type 11)
- Rbpms (RNA binding protein gene with multiple splicing)
- Shroom3 (shroom family member 3)
- Slc39a8 (solute carrier family 39 (metal ion transporter), member 8)
- Smarcd3 (SWI/SNF related BAF chromatin remodeling complex subunit D3)
- Sptan1 (spectrin alpha, non-erythrocytic 1)
- Sptbn1 (spectrin beta, non-erythrocytic 1)
- Srsf5 (serine and arginine-rich splicing factor 5)
- Ssr2 (signal sequence receptor, beta)
- Vcam1 (vascular cell adhesion molecule 1)
- Vegfa (vascular endothelial growth factor A)
- Ywhae (tyrosine 3-monooxygenase/tryptophan 5-monooxygenase activation protein, epsilon polypeptide)
- Zfpm2 (zinc finger protein, multitype 2)

Gene list: MP_THIN_MYOCARDIUM_COMPACT_LAYER
reduced thickness of the outer, dense layer of the myocardium
Exact source: MP:0004057
